Extracellular sulfatase Sulf-2 (SULF2)
Therapeutic Target Database, clinical trial target

Gene: SULF2
Synonyms: hSulf-2
EC number: EC 3.1.6.-
Function: Exhibits arylsulfatase activity and highly specific endoglucosamine-6-sulfatase activity. It can remove sulfate from the C-6 position of glucosamine within specific subregions of intact heparin.

Drugs by highest clinical status
Phase 2: Disufenton
